Organism: Saccharomyces cerevisiae S288C
Source: Saccharomyces Genome Database phenotype annotations

Genes whose perturbation gives this phenotype (1):
- PDR5 (ATP-binding cassette multidrug transporter PDR5): activation, classical genetics PMID:31294884; reduction of function, classical genetics PMID:31757931

Phenotype: resistance to chemicals: increased (cyproconazole)
Parent terms: is a resistance to chemicals: increased
